Organism: Homo sapiens
Source: DIANA-TarBase v9

Targets supported by HITS-CLIP (137):
RBPJ MED24 FOXJ3 NOLC1 RAB11FIP2 UBE2O ADD3 SHOC2 JAZF1 VPS37A NUFIP2 ACTR3 SH3D19 UBAP2L USP16 UNC79 CACHD1 PPP4C RECQL ZBTB20 RIOK3 AMPH MDN1 DUSP16 EIF4G3
HECTD1 ARF4 OXSR1 MEF2C RAB5B STAU2 DOCK4 GNB2 SPART NEURL4 STK35 MYLK DPP8 FAM117B SAV1 THRA KCNK1 FRY TBCB PLCB1 NLK MCM3 USP32 ZNF770 ZC3H6
PPP1R14B CNTN1 DHPS ENO2 NR3C1 USP47 PTDSS1 KAT6B PRRC2C SNX2 CRLF3 GRB10 RAB22A TIGD2 TFE3 ATN1 PPP5C TRAPPC9 SLC4A7 PTPN13 USP15 ELOVL5 SEC14L5 FBXO41 HSPA1A
PPA1 ANKHD1 ATP6V1G1 DCUN1D3 SUCLG1 INTS10 ANKHD1-EIF4EBP3 TACC1 ANXA11 AMMECR1L RACK1 NAP1L4 NDUFAF2 PNN ERC2 ENSG00000285589 OSBPL10 HLCS CAP1 GAREM1 GNB1 CTDNEP1 ENSG00000290315 ST7 RPRD2
SH3KBP1 TRRAP MDH2 ZBTB1 PI4KA CAT ANKRD62 ADAM22 MTCH2 APC2 KCNA3 PDCD6IP SLC6A15 FMNL2 ULK2 EPB41L3 CEP170 TEAD1 CAMK1D WDR1 AASDH AKAP9 APC MRFAP1 MAPK14
LRRFIP2 QRICH1 PBRM1 CAND1 ADK DEPTOR HNRNPH2 CNTN2 PCDHGC3 UNC13A THRB COPG2

microRNA: hsa-miR-6766-3p
